1,3-beta-D-glucan synthase complex
Saccharomyces cerevisiae S288C, Gene Ontology annotations

A protein complex that catalyzes the transfer of a glucose group from UDP-glucose to a (1->3)-beta-D-glucan chain.

Identifier: GO:0000148
Synonyms: (1->3)-beta-glucan synthase complex; 1,3-beta-glucan synthase complex
Parent terms: is a transferase complex
Aspect: cellular component
Evidence codes: IDA direct assay; IEA electronic annotation; IPI physical interaction

Genes annotated directly (5):
- FKS1 (1,3-beta-D-glucan synthase): part of, IDA PMID:7983071; IPI PMID:8602515; IEA
- FKS3 (putative 1,3-beta-D-glucan synthase): part of, IEA
- GSC2 (1,3-beta-glucan synthase GSC2): part of, IDA PMID:7983071; IEA
- GSR1 (Gsr1p): part of, IDA PMID:42020744
- RHO1 (Rho family GTPase RHO1): part of, IDA PMID:8602515; IPI PMID:8602515
